microRNA set: GO0060338 regulation of type i interferon mediated signaling pathway
Species: Homo sapiens
Database: miEAA, miRWalk GO mature

microRNAs (53):
hsa-miR-203a-3p, hsa-miR-296-3p, hsa-miR-30b-5p, hsa-miR-122-5p, hsa-miR-30c-5p, hsa-miR-877-3p, hsa-miR-375-3p, hsa-miR-145-5p, hsa-let-7b-5p, hsa-miR-17-5p, hsa-miR-362-3p, hsa-miR-20a-5p, hsa-miR-106b-5p, hsa-miR-186-5p, hsa-miR-320a-3p, hsa-miR-181d-5p, hsa-miR-193b-3p, hsa-miR-7-5p, hsa-miR-215-5p, hsa-miR-501-5p, hsa-miR-98-5p, hsa-miR-192-5p, hsa-miR-1-3p, hsa-miR-3200-3p, hsa-miR-421,
hsa-miR-484, hsa-miR-124-3p, hsa-miR-34a-5p, hsa-miR-181a-5p, hsa-miR-615-3p, hsa-miR-15b-5p, hsa-miR-19b-3p, hsa-miR-26a-5p, hsa-miR-128-3p, hsa-miR-23a-3p, hsa-miR-93-3p, hsa-miR-218-5p, hsa-miR-455-3p, hsa-miR-183-5p, hsa-miR-92a-3p, hsa-miR-23b-3p, hsa-miR-26b-5p, hsa-miR-221-3p, hsa-miR-489-3p, hsa-let-7i-5p, hsa-miR-16-5p, hsa-miR-210-3p, hsa-miR-146a-5p, hsa-miR-130b-5p, hsa-miR-335-5p,
hsa-miR-125a-5p, hsa-miR-155-5p, hsa-miR-19a-3p
